ZNF766 (zinc finger protein 766)
Homo sapiens, TFLink, small- and large-scale evidence

Targets (1045):
NKAIN1, CCDC137, B4GALT2, HIKESHI, CPED1, MADCAM1, ARHGEF12, USF1, LYPLA1, IBA57, NFASC, CTDSPL2, WARS1, TACR2, SMPD2, TSNAXIP1, SMARCAD1, CEP290, ZFP91, SERBP1, CHAC1, VPS29, TTC33, SKIL, PFDN6,
PLA2G6, SLC39A9, PRKCA, TNFAIP1, CHRNB1, SLC25A6, RIC8B, LAMTOR2, ZNF862, SLC39A11, IRF2BP2, LNX1, TRIM5, CHCHD1, OSBP2, TMTC3, CPNE2, MUTYH, MMACHC, PEX14, HERC1, TRIM69, TRMT5, ARHGAP5, CDH23,
NUDT13, OAZ1, HECTD2, CTTNBP2, SLC48A1, GNB4, SMAD3, SSH1, TMCO1, TRIM29, PACS2, MKKS, UQCRH, PACS1, TNC, SYT3, RGS20, IFI16, FBXL17, CPLX3, ERH, KCTD21, C3orf86P, NOS3, NOP14,
CA1, FAM124B, COX15, PDE6D, PTPRU, ZC3H7A, BMAL1, MGAT1, UBE2O, MYCL, ASDURF, DAZAP1, LTA4H, TNPO2, CORO1A, ADGRB3, TP53BP2, INVS, HSPA13, DOLPP1, DYNC2I2, MYO5B, PPRC1, ZFP37, MRTFA,
DIAPH1, HBD, MEIS2, IFT20, GPBP1, DGCR8, UBL4A, CHIC2, RBBP4, CHCHD2, C17orf58, SEC11C, RBBP5, MTCP1, RALGPS2, FLYWCH1, SEC61A1, SOX12, SCAMP4, ZMYM4, HTR1A, PSMA1, WDR1, CFAP206, RANBP10,
ZMYND8, TFR2, ZBTB17, CDCA3, AP2M1, ALDH5A1, ADAMTSL4, RPS10-NUDT3, RHOBTB3, ZGPAT, LYSMD1, KBTBD7, CCDC12, ZNF644, OTUD4, MPZL3, PGP, FHL2, CBFA2T3, GP6, SZRD1, C19orf38, CALR3, METTL3, CPE,
MATN1, MAF1, TUFT1, TYW2, NDUFB2, ART3, DUSP10, ZNF230, USF2, WWP1, IFTAP, ZNF585A, ABCF3, EED, STAP2, TSC22D2, KHDC4, BOD1, NPL, SHLD2, DHX40, RPRD1B, KMT2B, PACSIN2, FAM222A,
XPO6, CTSB, ESCO2, WDR25, GFUS, ARL6IP5, SETMAR, TIMM21, RMC1, ANKRD65, GPKOW, MALSU1, UBXN4, PEX26, TPD52L1, PTK2, YJU2, RXRA, AKT1S1, ARID4A, ZNF432, FAM193B, KRTAP2-4, ERP44, SIRT2,
DGAT1, MASP2, ADAT3, YAP1, MLH3, PEMT, CUTC, AP3B2, ZNF649, AP2S1, VARS2, YIPF6, OTUD6B, NFE2L1, SCG3, RCBTB2, DST, GALNT7, BMERB1, ACTB, SH3GL1, KCTD10, BCKDK, GPT2, EIF4H,
RAB1A, NEUROD4, THRAP3, RAB29, DFFA, WSB1, GRHL1, KIF15, AIM2, ODAD3, MAK16, PNKD, ANKMY1, ZFYVE19, TBX6, KPTN, FN3K, C2orf92, RPIA, SCNM1, ATG4C, SFMBT1, SLC38A2, DDX23, EVI2B,
ADORA3, PCGF5, KCTD20, NEK6, VMP1, MAD1L1, COMMD3, TCEA2, SHARPIN, EXOC6, NEIL3, GNB1, TMIGD3, DNAJC17, UBE2E3, UBE2E2, MPI, PPP1R12C, ZSWIM9, RANGAP1, CCR7, IMPACT, MIDN, DCK, NEDD4,
PDE3B, DNAJA3, VPS72, REXO2, TMEM59, BICD2, CALCOCO1, APAF1, IL23A, TMEM245, PPP1R12B, FBXO17, G3BP2, MELK, PDCD10, ACP2, LCORL, HEPH, ZNF217, ZNF221, MR1, VDAC2, TMEM11, STK40, TMCC1,
PTBP1, WDR81, NUTF2, TRIB3, STK25, SELENOH, PRR14, FARSA, GDPD5, LHFPL4, STAU1, CENPT, TAL1, AKR1E2, CSRNP2, NPRL2, NAGLU, ASXL2, SAMD11, ZNF586, IPO8, RALGDS, TCTA, AKR1C1, RALBP1,
LYL1, CRAMP1, ATXN7, SLC26A4, CYB5D1, MGME1, TMEM160, NPEPPS, TFEB, GFPT2, BCAT1, DNM1L, KIAA1143, VAPA, CCP110, ANKS6, KRABD3, H4C1, VPS50, TFAP2A, FKBP8, CCT8, CHD7, NOP53, COX7A2L,
B4GAT1, EYA3, RHOA, C19orf44, SAE1, GRM1, CDK8, CLSTN1, PLEKHF2, DOK2, TMEM14B, VPS35L, USP20, ZNF484, TMBIM1, SCGN, NFKBIA, GDAP1, TPH2, REDIC1, SCAF1, NUP54, WDPCP, SFSWAP, ARMH4,
KCNAB1, AHCTF1, TBC1D8B, FCSK, SLC16A1, SFT2D2, B9D2, THADA, KLK2, RAB6A, LLGL2, RNF167, UBQLN4, CIC, SMIM13, AREG, ALG6, NOSIP, MFAP3L, VILL, SLC4A2, TMPRSS12, STC2, CBX7, RSRC2,
CCDC90B, SYNGR1, TXNDC2, MOSPD1, LARP1, TSLIG1, ZNF81, STAG2, RPAP1, RO60, DUSP28, EFCAB10, NICN1, TBL1X, ZNF350, CACNA1D, RAB27B, STPG1, TTC1, ECHDC2, BUB3, LYN, SLC25A12, NUMA1, TMED1,
ATP13A1, TM9SF4, FASTKD1, FAM168B, AIG1, MRGBP, ACTL6B, RUNDC3A, ALMS1, PHF12, LAMA4, CFAP107, XYLT2, GRK4, EHMT2, MIF4GD, SPRING, ZNF225, PMFBP1, HAUS6, EPB42, UBAC1, DDX17, FEM1A, CAMP,
PRPSAP1, AUP1, IGF1, KIF2C, PA2G4, UPF3A, COX7C, ACTR1A, B3GNT5, GATAD2A, HMG20A, POLDIP3, FGF13, STMP1, PCSK6, ERMAP, HHATL, SYNJ1, ZFYVE28, C15orf61, CLEC16A, CLCN3, ZNF615, STMN3, NUP43,
USP32, SFXN1, UBXN2A, PRR5, STRIP1, TARBP2, GPBP1L1, BARHL1, DIP2A, ASNSD1, TMCC2, FAM193A, S100Z, PKD1L2, UBA5, SIGLEC6, ANKDD1B, PTP4A3, TOR1A, TCERG1, S100P, ZNF84, ELOC, FCRLA, TTC13,
TFPT, PPP1R13L, BABAM1, GPRC5C, EPB41L5, LIFR, SNX5, P2RX6, POLR1G, HEMGN, MMS19, RNF149, USP48, ILF3, NSMAF, GPN3, QRICH1, ZNF436, LPXN, ATP5PF, KANSL3, HSPH1, CABIN1, TRAPPC10, CRTC2,
CHFR, GSPT1, CP, SYMPK, LRIF1, GRAMD4, FAM13A, DEDD, CDK5, ZNF175, P4HB, MLLT10, VAMP7, PPP6R1, PTMA, NUDCD1, TTBK1, RABGAP1L, IFT140, FTO, POLR3H, GFOD1, EFNA3, GUSB, ZDHHC5,
TMEM69, PRKACA, SLC2A4RG, AMN1, RIC1, PADI4, TMEM164, BORCS7, SLK, CSRP1, PLSCR2, IFT38, ZNF337, SUMO3, KNSTRN, CD80, MIER1, ING3, ACTR3B, UBR2, ZNF415, LRRC41, MARCHF4, TRPM7, PRR13,
KBTBD6, PPM1A, MTSS1, ATF7IP2, SLC35B4, SNX19, RNF145, UPF1, GLUD1, MEF2C, GAREM2, TTLL4, DMBX1, ZNF444, CISH, NFKBIB, CCDC71, TSSC4, WDR87, GTF2I, FZD3, EPC2, FBXO15, ADAM9, CITED2,
C2, DRC12, AHSA2P, IFI27, MACC1, CANT1, GRK3, PNPLA6, HSD11B1L, GTF2IRD1, HNRNPH3, GPR158, PROSER2, GMFG, SLC44A1, NRDE2, CSNK2B, DYNC1I2, IGF1R, ZNF776, CHAF1A, TPGS1, SHOC1, HMBS, PDS5B,
UROS, SVOP, CLTC, YEATS2, LUC7L, PTCD3, PANK4, PDE4C, SNX10, INTS6, PLAAT4, PROZ, IMPDH2, MAPK8IP1, TMTC1, SDSL, CFAP99, DNHD1, GAPVD1, GNG4, GAB2, SMPD3, EOGT, GGPS1, ZNF181,
XKR9, TSPAN7, ROPN1L, ZFP91-CNTF, BTN3A2, ATG4B, ATG10, SBK1, C1orf74, TRMT44, DGAT2, TBC1D4, ZNF207, CPOX, UBE3C, IKZF2, RNFT2, SCRIB, ERI3, FBXL3, KRTAP2-3, RERE, EPC1, RPP40, EVL,
TRIM67, TNS1, ACTR3, PXT1, IL1R1, MICOS13, HSD17B11, TMEM145, C1orf174, DESI1, HTRA2, ZFC3H1, IFRD2, LEPROTL1, TENT2, PAGE5, PRKCSH, AMOTL1, OGDHL, RPS27, HGD, LASP1, PGBD5, PRMT3, PI16,
NR1H3, CPLX2, IFT25, SOCS2, SH3BP5L, ADIPOR1, NAPEPLD, MANBAL, CYB561D2, GTPBP2, AAMP, MED15, PRRT2, STXBP5, NAPA, TULP2, ZBED6, WDR24, ZNF37A, SNAPIN, CHD4, HTR5A, ZNF674, KCNB1, ZDHHC18,
LEMD2, SCG2, RNF187, C10orf53, NFE2, TSSK3, SLC39A3, TMEM115, PLCG2, NAA38, PISD, LACTB2, GTF2H4, APBB1, AQP8, APOL3, DHRS3, EHD1, SQOR, SULT1A2, KAT7, ZNF227, ANTXR2, MYO9A, YIF1B,
AP2A2, CPSF1, DNAJB2, KDM7A, ORMDL3, CCDC124, MRPL24, MIDEAS, MAX, PPP1R15A, MAP4K3, STAT5B, FYB1, PODXL2, ZC3H11A, OXSR1, MARCHF2, C2CD2L, BIRC5, RPS10, PRPF31, SH2B1, WBP1, CHMP4B, UNC45A,
TSC22D1, TJP3, TANC1, ALB, ARL4A, H6PD, ARRDC3, SDE2, ENOX2, SPINK4, WBP2, TMEM181, TK2, CEP164, ASAP3, LSM10, UNC13A, PABPN1, CLIC2, COPS7B, COMMD3-BMI1, RIN3, PIPOX, GNL3L, ZNF529,
PGM2L1, ZNF140, CNOT1, MRFAP1, PPFIA4, MITF, PTAR1, ARPC1A, ST3GAL2, SPAG9, MYOM3, LIG1, MPP2, DUS3L, SLC45A4, ZNF345, RPL36, SUMO2, GLB1L2, RPGRIP1L, FYCO1, WNK1, PAFAH2, CRYM, AKIRIN2,
GPAT4, CD53, SPEN, SRCIN1, ARFRP1, TOMM40L, CCDC88A, OTUD7A, PAPSS1, OR4K17, CCDC174, LIN28A, TXNDC15, MAML3, NR1I2, SEC24C, USP6NL, AKAP8, SENP8, ACTG1, NUP205, ZNF32, ZNF614, SAMD9L, TM7SF3,
FBXL16, DYDC2, FNBP1, N4BP2L2, KRTAP10-4, ARV1, KLHDC8B, CARINH, CAPG, KCNIP2, UBR3, DRC10, CENPV, BANP, FBXL19, CAP1, PRKAG1, ANXA2, EML6, CAST, IKBIP, AKTIP, ZNF605, TRIR, SAP30,
IL2RB, FASN, SLC25A11, DNALI1, UBE2Q2, NDUFAB1, SMARCA4, LHFPL5, ARID4B, VTN, CYB5R4, KLC1, PPIL6, SLC38A6, RPS13, ATP6V0A1, ENY2, OPLAH, CDK5RAP2, DUS1L, ZNF331, FOXA3, CCAR1, PDCD2, PHB1,
C11orf21, RELN, GLRA1, THAP2, MYB, UTP11, GATB, ZFYVE1, FOXP1, GPR19, CELF6, CLIC1, TMEM70, ANKRD12, S100A11, NFIX, BATF, PXN, GPR146, RAD9B, CTDP1, NPPB, PTPRN, LMNB2, MUS81,
GPER1, VRK1, LRRN4, CNPY2, MDH1, PLAU, STRN3, GFER, MAG, RYK, TIAL1, RCAN1, SIPA1L3, IL1RN, SLMAP, DENND1A, CREM, CXCR3, USP35, UCP2, BTRC, NUCB1, ASB8, FAM117A, CLPB,
CALB1, NOXO1, DMD, RBM14, SYNCRIP, SRGAP3, CRADD, LARS1, CARMIL2, MAD2L1BP, ZSCAN22, PEAK1, SPTAN1, ZCCHC8, NTAN1, CDYL, C1orf159, MAPK8IP2, TAFA2, GPANK1, CENPF, POM121, PAAF1, ZNF223, THUMPD2,
MAST1, SCRT1, IFRD1, EML2, THAP4, AMMECR1, DHRSX, MINDY2, SH2D6, TRIT1, USP31, ACVR1B, AKAIN1, RIMKLB, POR, ZNF821, PCK1, AXDND1, PDE4A, ZNF688, SLC14A1, TOE1, TBC1D17, CDC73, SLX4IP,
PHF13, MPND, DUSP4, CASS4, AHCYL2, ARPP19, KLHL21, GCSAML, IL23R, ATP2B4, ERVK3-1, DCTN2, SACK1A, VOPP1, B3GNT8, FAF2, PATZ1, AP1S2, WDR46, SETD5, BTNL9, STAU2, APOO, MTIF2, CFL1,
MAT2A, TM2D2, SMAP1, ARHGAP25, SOX6, POLR2A, NF2, SERPINI1, HM13, CCDC163, ATXN7L3, ZNF268, MAN2A2, RAB7A, TCEANC2, PTBP3, RBM25, RCHY1, LOC441493, IL18RAP
